# GLI2 (GLI family zinc finger 2)

Organism: Homo sapiens
Source: ChEA3, Enrichr query co-occurrence library
Content: the 300 genes that most often appear with the factor in gene lists submitted for enrichment analysis

Co-occurring genes (296):
PXDN NCOA3 GLI3 EGR1 FGFR2 COL1A1 COL5A1 LRIG1 EGFR FN1 BHLHE40 DDR2 FGFR1 JUN GATD3 BMP4 SOX2 FOS CCND1 SOX9 SMAD3 KIF26B AURKB HHAT SFRP1
HOOK2 TNS1 DLEC1 HMGA2 ETS1 COL4A1 NELL2 LPAR1 CDH11 ARL4C TNS3 NAV2 VCAN ETV1 IGFBP5 PTCH1 PDGFRB KLF4 MRC2 MYC PDGFRA FZD7 LOXL2 NFIB BNC2
HTRA1 MMP2 CCN2 EPHA4 FAT1 THBS1 GLI1 FBN1 CELSR1 WNT5A TGFBI SLIT1 RAI14 CDKN1A FZD1 NOTCH3 MYLK LTBP1 RUNX1 TGFB2 PALLD LOXL1 IGFBP3 TNC COL4A2
DACT1 COL18A1 TCF7L2 NCOR2 FLRT2 EPHB2 PLPP3 FZD2 NFIA TCF7L1 FBLN1 CXCL12 NAV1 BCL2 THBS2 DPYSL3 IRS1 MYL9 ZFP36L1 GPC6 CCN1 SERPINB8 PDGFC SLIT2 RORA
SFRP2 CXCR4 NOTCH1 FANCA FYN ID4 NFIX COL1A2 APOE GJA1 CHD6 MYO10 MN1 PTP4A3 LEF1 TENM4 NFATC4 NR2F2 SPARC COL6A1 TIMP3 EBF1 PBX1 FST ADAM12
FBN2 SULF1 COL3A1 TGFB3 INHBB ZFHX3 FHL2 MEF2C BMP7 ZMIZ1 EPHA3 MEIS2 JAG1 ID3 RGMA ANK1 GAS1 TEAD1 NTRK2 NTN1 GADD45B ID2 NR2F1 EPAS1 SORCS2
DDIT4 SOX4 ABCA1 PTPRF CALD1 SGK1 SMAD6 RUNX2 EFNA5 TINAGL1 TAGLN KIT PRDM1 SULF2 CDH2 AFF3 IGF1R PDGFA NUAK1 DUSP6 AKAP12 NR3C1 TPM1 COL12A1 KCNMA1
SMAD7 COL5A2 MACF1 GFPT2 ADGRL2 CACNA1A TRPS1 EXT1 AHNAK CDK6 ZEB2 RUNX1T1 CYP1B1 PRRX1 AUTS2 FOXC1 MAFB EDN1 FGFR3 TBX3 DPYSL2 PMEPA1 PRDM16 DUSP4 GRB10
MAP1B TIMP2 TFAP2A PLXNA2 HSPG2 PTN ITGB5 GLIS3 SOX11 VIM ROBO1 BOC SERPINE2 KIAA1217 TRIB1 CCDC80 PPARG PRICKLE1 ZFHX4 NCAM1 C1D SPRED2 SOCS3 SERPINE1 TGFBR2
AXL FSTL1 CREB3L1 OSER1 COL16A1 MYBL2 PTPN14 LIFR FZD9 NRG1 CTDSP2 HMCN1 TIAM1 ACKR3 NTM HOOK1 FLNC CHEK2 EPHB3 NES MEIS1 ADAM19 PTPRD CEMIP2 MEST
SALL1 PLAGL1 STAT1 THSD4 SPRY4 EMP1 MAF CADM1 RAB31 CXXC1 LTBP4 ID1 KIRREL1 COL6A2 COL11A1 ESR1 SCARA3 TBX2 DDR1 COL6A3 MRTFA GAS7 CD44 PCDH7 ARNT2
ITGA11 ADAMTS2 PIK3R1 ELOVL6 MYOF MECOM CEBPD SH3BP4 FAT4 BCL6 MYCN SLC2A1 GPC4 SDK1 TGFBR3 INHBA FSCN1 GADD45A PLA2G4A PAPPA CCND2
